Set: Anhedonia
Species: Homo sapiens
Database: Harmonizome dataset DisGeNET Gene-Disease Associations
Description: Inability to experience pleasure activities usually found enjoyable. (Human Phenotype Ontology, HP_0012154)
Link: https://www.disgenet.org/browser/0/1/0/C0178417
Set type: disease
Association: gene-disease associations curated from genetic association studies
Measurement: genetic association by data aggregation from genome-wide association and other genetic association studies

Genes (94):
- AIF1 (allograft inflammatory factor 1)
- ANK3 (ankyrin 3)
- APOE (apolipoprotein E)
- ATF7IP (activating transcription factor 7 interacting protein)
- ATP1A3 (ATPase Na+/K+ transporting subunit alpha 3)
- AVP (arginine vasopressin)
- BDNF (brain derived neurotrophic factor)
- BICC1 (BicC family RNA binding protein 1)
- CACNA1C (calcium voltage-gated channel subunit alpha1 C)
- CCR6 (C-C motif chemokine receptor 6)
- CCR7 (C-C motif chemokine receptor 7)
- CDYL (chromodomain Y like)
- CFP (complement factor properdin)
- CHPT1 (choline phosphotransferase 1)
- CHRNB4 (cholinergic receptor nicotinic beta 4 subunit)
- CIT (citron rho-interacting serine/threonine kinase)
- CNR1 (cannabinoid receptor 1)
- COMT (catechol-O-methyltransferase)
- CPT1A (carnitine palmitoyltransferase 1A)
- CPT2 (carnitine palmitoyltransferase 2)
- CRH (corticotropin releasing hormone)
- CRHR1 (corticotropin releasing hormone receptor 1)
- CRHR2 (corticotropin releasing hormone receptor 2)
- CSF2 (colony stimulating factor 2)
- CX3CR1 (C-X3-C motif chemokine receptor 1)
- DHDDS (dehydrodolichyl diphosphate synthase subunit)
- DISC1 (DISC1 scaffold protein)
- DPP4 (dipeptidyl peptidase 4)
- DPT (dermatopontin)
- DRD2 (dopamine receptor D2)
- FADD (Fas associated via death domain)
- GABPA (GA binding protein transcription factor subunit alpha)
- GAL (galanin and GMAP prepropeptide)
- GBP5 (guanylate binding protein 5)
- GJA1 (gap junction protein alpha 1)
- GORASP1 (golgi reassembly stacking protein 1)
- GRIA1 (glutamate ionotropic receptor AMPA type subunit 1)
- GRIN2B (glutamate ionotropic receptor NMDA type subunit 2B)
- GRIN2D (glutamate ionotropic receptor NMDA type subunit 2D)
- HCRT (hypocretin neuropeptide precursor)
- HOMER1 (homer scaffold protein 1)
- HTR1A (5-hydroxytryptamine receptor 1A)
- IDO1 (indoleamine 2,3-dioxygenase 1)
- IDO2 (indoleamine 2,3-dioxygenase 2)
- IDS (iduronate 2-sulfatase)
- IL17A (interleukin 17A)
- IL1B (interleukin 1 beta)
- IL6 (interleukin 6)
- KCNK2 (potassium two pore domain channel subfamily K member 2)
- KEAP1 (kelch like ECH associated protein 1)
- KRT7 (keratin 7)
- LAMC2 (laminin subunit gamma 2)
- LEP (leptin)
- LPA (lipoprotein(a))
- LRP2 (LDL receptor related protein 2)
- MAPK1 (mitogen-activated protein kinase 1)
- MBNL1 (muscleblind like splicing regulator 1)
- MC4R (melanocortin 4 receptor)
- MCF2L (MCF.2 cell line derived transforming sequence like)
- NFE2L2 (NFE2 like bZIP transcription factor 2)
- NFKB1 (nuclear factor kappa B subunit 1)
- NR3C1 (nuclear receptor subfamily 3 group C member 1)
- OPRK1 (opioid receptor kappa 1)
- P2RX7 (purinergic receptor P2X 7)
- P4HB (prolyl 4-hydroxylase subunit beta)
- PADI1 (peptidyl arginine deiminase 1)
- PDE4A (phosphodiesterase 4A)
- PDIA2 (protein disulfide isomerase family A member 2)
- PDYN (prodynorphin)
- PENK (proenkephalin)
- PINK1 (PTEN induced kinase 1)
- PITX3 (paired like homeodomain 3)
- POMC (proopiomelanocortin)
- PRKAR1A (protein kinase cAMP-dependent type I regulatory subunit alpha)
- PRL (prolactin)
- PVALB (parvalbumin)
- RAC1 (Rac family small GTPase 1)
- RELA (RELA proto-oncogene, NF-kB subunit)
- SAT1 (spermidine/spermine N1-acetyltransferase 1)
- SCLY (selenocysteine lyase)
- SETDB1 (SET domain bifurcated histone lysine methyltransferase 1)
- SIRT1 (sirtuin 1)
- SIRT2 (sirtuin 2)
- SLC17A7 (solute carrier family 17 member 7)
- SLC1A3 (solute carrier family 1 member 3)
- SLC6A3 (solute carrier family 6 member 3)
- SLC6A4 (solute carrier family 6 member 4)
- SLC8A1 (solute carrier family 8 member A1)
- SYT1 (synaptotagmin 1)
- TAL1 (TAL bHLH transcription factor 1, erythroid differentiation factor)
- TLR4 (toll like receptor 4)
- TNF (tumor necrosis factor)
- TPH2 (tryptophan hydroxylase 2)
- WNK1 (WNK lysine deficient protein kinase 1)
